Gene set: hsa-miR-4765
Species: Homo sapiens
Database: Harmonizome dataset TargetScan Predicted Nonconserved microRNA Targets
Link: http://www.targetscan.org/cgi-bin/targetscan/vert_70/targetscan.cgi?mirg=hsa-miR-4765
Set type: microRNA
Association: target gene-microRNA associations predicted using nonconserved miRNA seed sequences
Measurement: association by computational motif search

Genes (334):
ZSCAN21 CSPP1 C1QL3 MIA3 SGCG EMB HNMT TTLL2 PDCD7 DIS3 NAPG C11orf58 ZNF239 TEC CIAO2B ESYT3 RAB23 CTBP2 LRRCC1 ACTN2 POPDC2 STS CLNK CYP7B1 SRD5A3
SHPRH DNAL1 MAGEB4 KLK3 RNF14 ACAT1 KLF11 XKRYP7 PCDH10 NAA16 GJC1 IGFBP6 PSMF1 TTF2 GYPE USH2A ROBO1 CIBAR2 C1QTNF5 MFRP CR2 CAPN13 XKRY UACA ADH6
ZNF610 SMAD9 CEP43 LIMCH1 FAM89A TRIM59 ITGAV LOC100507462 SOS1 ZNF322P1 ZNF322 BOLA1 RNASE2 GORASP2 NEDD4L TLL2 NAPRT TAF9 RNASE3 MCIDAS HHIPL1 PHYHIPL RUMY2 RUMY1 H2BC18
RUMY4 MRM3 ZNF546 IL20RA HTATIP2 RPS29 MRM1 CCR6 IL25 SLC46A3 RAB2A AFDN GLOD4 A2ML1 ADGRF5 GPX3 ACSL5 CPA4 EML5 PTN GPC4 GFRAL PRDM16 ROCK2 PANK2
WHAMM ISX KIDINS220 METTL6 LINC03042 HMGB3 CAVIN4 ELN DNA2 KCNS1 KCNJ6 ALS2 STRIP2 KIF20B SLC38A12 ZHX1-C8orf76 POLR3H CIPC CCSER1 ARPP21 CRYBG1 SH3RF1 FKBP5 TMPRSS11D EFEMP1
MRE11 RBM12 EFR3A EEF2 SEC23IP FGF20 PRDM14 LINC02694 PARP3 MEAK7 ZNF577 SUSD5 C1QTNF3 MICU3 ZXDA FSD1L KRTAP3-1 RNF207 PTGIS SREK1 CLTRN PTGFR ANKRD12 ZBTB8A PANK1
MLF1 RFESD ZDHHC14 ATM ITSN2 COL4A5 ZEB1 ZNF280D CZIB SYNGR3 ELP1 GIGYF2 STAB2 ZNF701 RGPD4 MEP1A HEPHL1 CCDC77 GCC2 KRTAP26-1 ALG10 HLA-DQB1 KDM1B TMEM135 RGPD5
CRMP1 AGBL4 MRPL55 PCYT1A GRIA4 SLC66A1LP SETD6 ANO3 EFNA4 HECW2 BNIP3 ABCF1 MEA1 GIMAP2 SC5D RGPD6 RGPD8 KNG1 ZNF662 TBC1D12 ZNF879 UBN2 PTH ATP5PB TMEM47
MOBP MSL1 FUNDC2 PPP1R26 PAK6-AS1 SLFN13 JMY ZNF641 GIT2 SIX3 CEACAM1 FBXO43 ST7 KIAA0040 STAT5B ZNF428 PAPOLG PYROXD1 VMA22 NFIL3 EPHA4 TMEM169 ADGRD1 ZNF22 MIR646HG
HOMER1 ZNF664 JPT2 MEGF6 EIF4G3 C15orf32 ACRV1 TNFRSF9 TAF5L AKAP11 RYR2 ANKRD34A CREG2 YTHDF3 NARS2 AP4E1 KL ZNF605 CACUL1 ZNF567 LRRC46 EGR2 DZIP3 ARL10 CDKN2A
LY6S-AS1 CNDP1 SLC35F2 ERG RB1CC1 CCDC144NL FANCD2 LRRTM4 CLSPN IRX2 C9orf72 UMODL1 ACAP2 DYNC2LI1 SLC17A7 AMDHD1 FOLH1B CD300LD-AS1 JTB ENC1 OPTN TMEM255A ATP6V1C2 CYP39A1 ST3GAL1
IDS ICMT TTK FBXO47 KLHL6 ANTXR1 OR7D2 NBPF11 PCDH15 CYSLTR2 IGFL4 GPR19 KBTBD12 ENOPH1 RIGI NBPF15 OGA JUN ILF3 GALK2 TGS1 SLC10A1 RAB8B ZC3H12B ATMIN
OGDH MALL SARM1 BACH2 JAK2 RBAK SP7 LSMEM1 CCDC97 ANKH BBS1 KCTD14 BATF2 EFHD2 ARSL LNPEP IL15 HNRNPH2 TRIM5 TMEM69 ANKRD22 TACR2 NALF1 GTF3C2 PIP4K2C
SLC44A5 RFX6 RUNDC1 C8A IFI6 DISC1 DCDC2 EPB41L4A UGT2A3
